Gene list: PMC3470785-NIHMS377161-supplement-3.pdf-59-HES4 HES4
Species: Homo sapiens
Database: Enrichr library Rummagene transcription factors
Study: PMC3470785
Set type: gene sets mined from supplementary tables of open-access papers
Resource: https://rummagene.com/

Genes (37):
- NAIF1 (nuclear apoptosis inducing factor 1)
- MED30 (mediator complex subunit 30)
- CHMP4B (charged multivesicular body protein 4B)
- ATP6V1A (ATPase H+ transporting V1 subunit A)
- AASDH (aminoadipate-semialdehyde dehydrogenase)
- CDKN2A (cyclin dependent kinase inhibitor 2A)
- RAB17 (RAB17, member RAS oncogene family)
- ULBP2 (UL16 binding protein 2)
- RRBP1 (ribosome binding protein 1)
- ULBP1 (UL16 binding protein 1)
- KEAP1 (kelch like ECH associated protein 1)
- IGLL5 (immunoglobulin lambda like polypeptide 5)
- CREBZF (CREB/ATF bZIP transcription factor)
- RAMP3 (receptor activity modifying protein 3)
- SLC35H1 (solute carrier family 35 member H1)
- CHMP4BP1 (charged multivesicular body protein 4B pseudogene 1)
- MAPK14 (mitogen-activated protein kinase 14)
- GOLGA3 (golgin A3)
- GMFG (glia maturation factor gamma)
- SRI (sorcin)
- PPM1M (protein phosphatase, Mg2+/Mn2+ dependent 1M)
- HOXB4 (homeobox B4)
- COL8A1 (collagen type VIII alpha 1 chain)
- PEX5L (peroxisomal biogenesis factor 5 like)
- DR1 (down-regulator of transcription 1)
- MARCO (macrophage receptor with collagenous structure)
- SPATS1 (spermatogenesis associated serine rich 1)
- VDAC2 (voltage dependent anion channel 2)
- IGLL1 (immunoglobulin lambda like polypeptide 1)
- PCDH9 (protocadherin 9)
- RGL3 (ral guanine nucleotide dissociation stimulator like 3)
- SYVN1 (synoviolin 1)
- CLDN12 (claudin 12)
- SFI1 (SFI1 centrin binding protein)
- CDKN2B (cyclin dependent kinase inhibitor 2B)
- ULBP3 (UL16 binding protein 3)
- CRYBB3 (crystallin beta B3)
